gonadoblastoma
Rattus norvegicus, Rat Genome Database disease ontology annotations

A cell type benign neoplasm that is composed_of a mixture of gonadal elements, such as large primordial germ cells, immature Sertoli cells or granulosa cells of the sex cord, and gonadal stromal cells (which comprises the granulosa, theca, and fibrocyte cells).

Identifier: DOID:3301
Synonyms: gonadoblastomas
Parent terms: is a cell type benign neoplasm; is a endocrine organ benign neoplasm; is a blastoma; is a 46,XY complete gonadal dysgenesis; is a Germ Cell and Embryonal Neoplasms; is a Gonadal Tissue Neoplasms
Evidence codes: ISO sequence orthology

Genes annotated directly (2):
- Scn2a (sodium voltage-gated channel alpha subunit 2): ISO from ClinVar PMID:28492532
- Stat1 (signal transducer and activator of transcription 1): ISO from ClinVar PMID:28492532
